Organism: Homo sapiens
Source: Alliance of Genome Resources disease annotations
Evidence codes: IAGP association of genotype and phenotype

Associated genes (1):
- NF1 (neurofibromin 1): implicated, IAGP PMID:21278392

Disease: optic nerve glioma
Glial cell derived tumors arising from the optic nerve, usually presenting in childhood.
Identifier: DOID:4992
Synonyms: glioma of the optic nerve; Optic Glioma; optic gliomas; optic nerve gliomas
Parent terms: is a brain glioma; is a optic nerve neoplasm
